Gene set: CHP126
Species: Homo sapiens
Database: Harmonizome dataset CCLE Cell Line Gene Expression Profiles
Description: Human neuroblastoma cell line. (BRENDA Tissue and Enzyme Source Ontology, BTO_0005254)
Set type: cell line
Association: gene-cell line associations by differential expression of gene across cell lines
Measurement: gene expression by microarray

High expression (823):
LINC00487, SOX11, ARHGAP36, CHRM1, CUL3, DCLK3, PHOX2B, FBLL1, RBM20, ATP7A, TMEM196, ZNF786, ST13, LINC01963, C2orf68, TOMM20, VN1R1, ZNF235, ZNF804A, GAREM2, IGLON5, SLC18A3, GPR22, KANSL1, CERK,
ARF2P, LINC02210, CEP68, HNRNPA3, UNC79, XRCC5, ADCYAP1R1, BOLA3-DT, TMEM169, GTF3C3, GKAP1, C14orf132, UBXN1, DDX1, LRBA, ICA1, KIAA1549, AACSP1, LRRN3, CRACD, TMOD1, MEX3D, SLC30A9, HAND2-AS1, NPY2R,
GDAP1L1, LRRC55, FAM131B, TLX2, HAND1, TIGD1, UNK, MEIS1, SPHAR, ZFP3, PIANP, SUMO1, PCDHB10, ZKSCAN2, ENOX1, SHD, MAB21L2, TLK2, RUNDC3A, TRAM1L1, NRSN1, SCAMP5, HAND2, HOXD-AS2, DPYSL4,
PLEKHM3, USP37, SYT11, FBXO11, JPH4, LOC100128239, FEV, RNF157, PHF21B, GRIA2, LIX1, GRM8, GFRA2, HNRNPU, ZFHX2, NAP1L5, BSN, ZNF512, ATCAY, ACHE, ZNF594, MFAP3, KCTD16, SUPT7L, ZNF142,
WDCP, H3-3B, LY6S-AS1, PRPH, CRMP1, DGKI, CLASP2, CACNA1B, BTF3L4, NTNG1, DLGAP2, ZDBF2, QRICH2, RAPGEF4, ZNF551, GPRIN1, MTMR4, AMER3, TMEM255A, CLIP3, BPTF, ACVR2B, MGC16275, SMIM8, PAXBP1-AS1,
ABCA12, TMEM151B, HTR1E, PRR3, SBF2, LRRTM2, PTCHD1, COA5, ZNF599, FKBP7, VEZF1, LOC100379224, DICER1, TCEAL7, MEIS3, FABP6, EYA4, PSMC5, ASNSD1, ZNF691, CCDC40, ZNF227, CPSF3, ZBTB34, SUMO4,
LOC100507194, PCGF1, FAM163A, SNAP91, VANGL2, ZBTB6, RPH3A, STMP1, LOC100128288, CCNI, FAXC, KIDINS220, ZNF300, NDUFA10, TMEM108, LDAH, TIGD6, MRPL10, GPRASP3, CDC7, MEX3A, TMEM132C, KBTBD7, GALR1, P2RX3,
CALCB, TRIM67, TSTD2, COLQ, MAPK8IP2, ZNF781, ZNF514, SNRNP200, CEP95, SULT4A1, SLC4A8, STH, APBB1, KCMF1, CHRNB4, HOXD8, LMBR1, KIF3C, FTSJ3, JPT1, TMEM198, CCDC171, KIF26A, RIMBP2, LAMB2P1,
CNOT4, THADA, DCHS1, MYCNOS, DBH, NAALAD2, ATXN7L3, CREB1, KCNB1, AMH, ARL16, TTBK1, LOC401176, LANCL1, CLASP1, CELSR3, EIF1B, CAMSAP2, TTC9B, PAFAH1B1, ZNF212, TIGD7, PXYLP1, ZNF629, RNF112,
CCDC136, ABCC8, TRAPPC12, PRCD, ZNF814, GIGYF2, MAST1, CNKSR2, MYT1, NMT1, NIF3L1, FAIM2, KCNC1, TET3, ADAMTS19, FIGN, UCN, OSGEPL1, GPR173, GRIN3A, ZNF398, MCRIP1, ENPP2, STMN4, RBFOX3,
SMAD1, RPL15, MPP2, KRABD2, CPT1C, ALK, LINC00294, PPM1D, SLITRK1, ZSWIM3, NCAN, IPO9, ZNF821, GSC, IRGQ, NHEJ1, SUPT4H1, RHBG, GNG3, AGTPBP1, CCDC177, TLCD3B, ZNF780B, NACAD, MC4R,
NASP, GPR19, TEX22, ZNF566, DNAJC18, ASIC4, SYN2, DCAF7, CHRNA3, MAGI3, PHOX2A, MMD, KCTD2, HOXD3, NDST3, TSPAN7, HEXIM2, TRO, SLC17A8, WDR86, TTC8, CDH18, ELAVL4, RBMS3, SKA2,
NELL1, XPO1, LOC100506331, PTPRN, RSPRY1, DHX57, C1orf21, DUSP8, CNRIP1, GAL3ST3, H1-0, PARP6, CNTFR, POLR3D, KCNQ5, KIF5C, EML5, PHYHIPL, PCDH8, AAK1, EIF3L, LOC642852, SMG8, FOXO3, CLPB,
RIMS3, SLC10A4, ATP6V1G2, SESTD1, RSL1D1, PKNOX1, ZFHX3, ELAVL2, RCOR2, TLX3, ZNF502, LRRC4B, ZNF536, COPS7B, ZBTB5, SAMD14, RASL10B, APBA2, HDX, HFM1, TAC3, FRZB, PRIMA1, ZNF248, NEFH,
RMP64, MCC, LRRC37A5P, LRRTM1, SYT1, CUX2, ELAVL3, BRAP, SCN5A, HNRNPA1, GPR26, CABP1, CRH, ZNF222, KIF21A, MCHR1, ABCG4, EYA1, ANO6, DHX8, FLJ37201, ANK2, UNC5A, KLHL13, NMNAT2,
TNPO1, MYEF2, POGZ, CACNG4, DPYSL2, HELZ, NSG2, YPEL4, HDAC5, UNC80, AP3B2, UBE2O, ZNF282, EBF4, SMARCAD1, MRPL44, FAM13C, PBRM1, NTRK3, GRK5, ZNF506, ADCYAP1, LUC7L, MEX3B, RUNDC3B,
NELL2, LEPROTL1, SLC44A5, RBM8A, CTNNA2, SNHG14, MYCN, TMEM97, BRIP1, ST8SIA3, MYT1L, CDK5, FSD1, ZBTB39, ADGRB3, PREPL, SLC6A2, NEDD4L, DRP2, PLPPR3, MED13, ZNF225, SPAST, FAM124A, ONECUT2,
BRD1, DPYSL5, FAM168B, ELAVL1, PPM1G, COL6A6, ADAM1A, ZSCAN9, SLC35B4, ASTN1, DPP6, TNRC6C, MGC16142, EPHA7, HDAC2, DHRS2, C11orf40, SHC2, NT5DC2, CTNND2, ANKAR, TTC3, TNNI1, PUM2, CISD2,
VIP, LHFPL4, CIAO1, RBM4B, ZDHHC22, POLR3A, ASB1, MEG3, ZNF491, PLPPR5, ATP1A3, C15orf62, NCKAP5L, DGUOK, GABARAP, FECH, GABRB3, GDAP1, FOXR2, DHX40, CNTN2, SLC8A2, UCK2, RNF20, POGK,
FAM66C, COX11, MRPL30, SEPTIN3, GRIP1, IL11RA, PACS2, BCL9, MLLT11, ST6GALNAC3, SNF8, BBIP1, CDK5R2, CTCFL, EVL, PRAME, ADAM11, DOK4, ZSWIM6, MTMR9, MGC27345, MAB21L1, RNF150, SRCIN1, SCN3B,
IMMT, ATG16L1, HECTD2, RTN1, DUSP26, PTCD3, GRID1, ISL1, ZBED3, SARM1, TMEM101, UNC5C, MAOA, ZNF286A, LOC100130219, NNAT, PGAP1, LRCH2, SRSF6, DOC2A, KMT2E, MTX2, KCNT2, EPC2, IQCN,
FAM184A, CHGB, CSNK1E, VIPR2, ZNF695, MAP2, CALY, TRMT13, HSF2, ANKRD40, ARL8A, AKT3, GAP43, CHGA, IPO7, SLC1A2, GRIA4, ADNP, GPR12, BEND5, ZNF577, RAI2, RBFOX1, FUBP3, CNTNAP2,
SLC32A1, RGS5, FGF13, SULT1C4, PCDHGB7, PLPPR4, CAMK2G, SALL2, HOXD9, HLF, ZNF343, CCDC112, ACVRL1, RC3H1, DCTN4, APBA1, MOAP1, SPSB4, DPY19L3, MATR3, SLC6A15, CPEB3, TULP4, MIR3682, SIRT4,
UBN2, LUC7L2, ZNF445, ARK2C, TMOD2, FBXO30, STOX2, SULF2, SNRPE, FRMD4B, GNAO1, LOC340017, TBX3, GTF3C2, ATP2B3, GATA3, REEP2, C17orf100, FLJ25758, MACROH2A2, LOC728485, RPL38, TET1, CNTN4, AMMECR1L,
ZNF425, GPR85, EAF1, B4GALNT4, ZC3H8, SMARCA4, LCOR, MAML3, HDGFL3, CAMKV, SNU13, NKAIN1, HOXC5, SAMTOR, GATAD2B, SERBP1, MTNAP1, RFPL1S, AKAP11, CPXM1, DLD, CNTLN, CRNKL1, RBM15B, HNRNPDL,
TMEM119, ZSCAN2, SEMA5B, LMO1, THAP5, METTL13, RPL37A, ZFPM2, NSL1, CCDC142, SIAH1, JPH3, KDM3A, KCNH1, PDE2A, MACIR, PROX1-AS1, FOXN3, CHST2, TMEM121B, PCDHB14, DET1, ZNF586, RBMXL1, ZFP37,
MAPT, RAB2B, REM2, PALM, RGS4, SLC22A17, SYT14, WASF1, MIR99AHG, STXBP4, GAB2, PLD6, PODXL2, HEATR5B, NDRG4, FAM219A, UBTD2, DRD4, CHRM2, CCT3, PRRT2, TFAP2B, APPBP2, ZNF510, HADHA,
ZCCHC18, ORMDL1, MRFAP1L1, SRBD1, UBE2R2, PCDHB3, TAFA5, ABI2, PRKRA, ZMIZ1, MEIS2, CRYBB2, FADS1, ZNF850, CAPRIN1, KCNJ11, SCRT1, GRIA3, THAP4, ZNF490, CFAP95, SYNPO2, WDR17, SETDB1, RHOU,
TTC28, PPM1E, LOC401317, RAB3C, RTL6, CD8A, ADGRL3, IZUMO2, NUP35, PHF21A, SAP130, CAMLG, PURG, TEX19, ZDHHC15, FKBP1B, DDX5, EBF3, ZNF74, SLC7A14, HDLBP, SATB2, ZNF112, SCN1A, GLCCI1,
RAB9B, SP2, SMDT1, CLVS2, ADPRM, CSDC2, ADGRL1, ABCA3, CARF, TUBB2B, ACTL6B, ZNF776, PIGC, MBTD1, DBIL5P, TMEM59L, GATA2, ZNF513, LRRC7, OLFM3, ZNF547, RALGDS, TBX2, PAK5, INSC,
TMEM35A, PHOSPHO2, GALNT17, ZNF618, PMPCB, ZNF420, CCNB1IP1, CELF6, NOS1, SNHG20, UBE2N, FGL1, CCNYL2, GSK3B, KIF26B, LAMTOR3, INA, FLJ31104, WIZ, DTX3, SST, MTA1, ZNF678, GALNT6, GNL1,
USP6, APC2, MAPK10, RPAIN, ZNF780A, EXTL2, SPIN3, GDPD1, RPS6KA6, KBTBD6, ZNF462, RAB3GAP2, SGIP1, MIEF1, CENPV, KCNK9, RBMX, LOC100287015, NSG1, ZNF555, ZFHX4, PNMA8B, ZNF667, IP6K1, ADAMTS17,
NISCH, C14orf93, ZBED8, GPR137C, ZSCAN16, UBE2E2, MFF, RPS6KL1, LINC02905, PSME4, GNG4, PCDHB13, ZNF232, MARCHF11, TMEM130, NRXN2, ACTR3B, SIAH3, PLEKHA8P1, MCM3AP-AS1, PPEF1, ZNF516, PGS1

Low expression (472):
TRIM25 UFL1 TASOR RPP25L TIFA VASP CD5L LOC100652824 PPP2R1B TRMT2B KRT83 TMEM35B NFKBIZ PSMD14 STX17 TRAPPC3 TNNC2 TMEM168 TOR3A METTL15 SZRD1 SNAP23 SDHD CFLAR STX7
MLH3 HCRTR2 CHCHD7 SLC66A3 SIK2 POLR2L MRPS15 ANXA4 TEP1 SLC8B1 BRAT1 FAM174C ATL3 EGLN1 DCPS SDHB PARP12 CRISP2 SNX8 IRF3 PEF1 STK3 GSTK1 TMEM63A POU3F1
BCL2L12 SUCLG2 STPG1 ZFP36L1 GMDS CHI3L1 SRSF4 LINC02901 GSTA3 ANXA2P1 ZNF593 DEPDC1 SDF4 PLEKHF2 HYLS1 ITCH HSD17B12 IQGAP1 GC ABHD11 GSS A4GALT FAM120A WDR76 TMED9
ATP13A5 SH3BGRL3 TPRG1L TPCN1 KCNA7 LIMD1 EFHD2 ANXA2 NUDT22 PEX14 SLCO2A1 IDH3A ITPR3 C2CD2 RNF6 ELOVL1 CDKN2A-AS1 NUDT19 PDK4 SFT2D2 ATP5IF1 KLHL21 GPD2 SLC22A5 RXYLT1
CDK2AP2 FOXP4 DCTD CDK15 MT1X REXO2 CST13P FLG2 TMEM141 PFKL GALE CFAP97 TAPBP RER1 TMEM50A RIOX2 GSDMD ALPK1 TRADD CSRNP1 EEF1AKMT1 TNS3 DHDDS ESYT2 METTL1
TNFRSF13B QPCTL RCAN3 IDNK DYDC1 EHD4 PRB4 TMBIM1 PPP4R3C DNAJC3 ANXA11 HOXB9 ACAA1 TMEM212 DUSP22 TPSD1 CSMD2 LRRC73 DYNLT3 TALDO1 RSRC1 MFN2 PSMG3 ISG15 MT2A
RPS6KA4 CHCHD10 MICB LOC100131655 CDR2 CASP8 INPP1 HOXA-AS3 SMIM12 CLEC3A EXD1 SOD2 RABEP2 TRIML2 LOC440981 PSMD5 PARP9 ANXA7 PIK3CB KLHL36 TIMM8B SAT1 NIPAL3 LSM10 WHAMM
NEAT1 ALG6 HEXB ZNF22 RASSF7 SNORA61 MYC TMEM267 TXNDC11 CARNMT1 YARS1 PGPEP1 SIX5 TAP1 TMEM106B GADD45B NCCRP1 SLK CEP104 ACSM1 PITHD1 CD82 ARID5B PIGB COPB2
HSPA1L CENPS CA9 EDEM2 EMC1 ARL1 FUCA2 CFAP119 DTX3L MCUB DNAJC1 PRKCD HMGCL C1orf174 DLX3 MAGT1 KHNYN TRIM38 KPNA6 NBPF3 LAIR2 ZNF544 FBXO42 DOHH IDH3G
MOV10 GLMP PHF11 CAPZB ANXA2P2 SNHG28 MOB1A MYDGF MATN3 OGFRL1 LZIC ACP6 NEMP2 MOB3C ENDOD1 ACOD1 GPN2 MGST2 S100A6 LINC00305 TECRL TRIM5 IRAK3 ADAMTS14 GPATCH2
COX7A1 CWC15 IER3 ABRA TLR8 LOC154872 AIFM2 LRCH4 PIEZO1 SRPRA DPP3 CHLSN MAP2K3 ATP11B MAFK CELA3B LHFPL1 WDR1 ACOT13 GLRA2 TRAF5 FCN3 PLPP5 EIF3B HDAC1
HLA-C SH3GLB1 CASP7 CLIC1 DNAJB14 CIB1 UHMK1 SPPL2A IQCE SACK1E FDX1 BMP3 RAP2B PTPMT1 RASSF3 HYI USO1 PPP2R5A OSTF1 NADSYN1 EI24 CCS NECAP2 TMEM87B BFSP1
TMEM62 ETV5 NADK SLC22A3 PCYT2 EVPL SLC9A1 NSDHL DUSP6 NXT2 BAG3 C7orf25 C1GALT1 TMBIM4 OSR2 INE1 ZNRD2 SPAG1 STXBP3 PKD1L1-AS1 BIRC2 TMEM109 S100A11 ELF1 CLDN5
TRIM14 NPC2 IFIH1 VNN2 ARF3 SLC66A1 NEK9 LECT2 FAM111A PPCDC RRAGC UBE2A ACTN4 CDCA3 SLC25A43 PSMB2 KRTAP4-8 PAX1 BET1 WDR87 NEK6 STT3A DPAGT1 KBTBD3 SYPL1
NR3C1 RBP1 IL17RA SIPA1 PEX11G B4GALT1 FICD ANKMY2 PEX10 HLA-E P4HA1 IFI35 MIEN1 NIT2 ADPRS VPS29 CPTP CLEC7A MBOAT1 C5AR1 USHBP1 CETN2 CRYL1 CDX4 ASMTL-AS1
CD200R1 WIPI1 SP100 HTATIP2 LINC02912 IGHV1-46 PUSL1 INSL6 ARRDC2 NADK2 EEA1 AAGAB LINC00467 FUCA1 TMC5 S1PR5 PON2 FAM181A PNPLA4 MALT1 PDE6C RBM43 PTRH1 RRN3P3 CTNNA3
CFAP221 INTS8 EFCAB11 RNF135 HCK ADAMTS8 DRD1 RABGAP1L FBXO4 SKAP2 SSU72 ZCCHC17 MECR S100A7A SPMIP5 PTP4A2 DENND1B LOC100505478 MTNR1B S100A10 OTOR CFAP58 DDX60L DHRS1 LAMA2
WHRN CHMP2B ECHDC2 CEP89 CSRP1 PSMB8 BARX2 LGALS3 UPB1 CD80 AKR7A3 TPBG COTL1 RFX2 VPS13D SERPINB6 MED18 SURF6 NMRAL1 BCL3 FAM194C ACTC1 WASHC4 COL5A3 HMG20B
MALAT1 STGC3 CHIA FYRD1 HGC6.3 AGO3 CST2 TNFRSF9 S100A5 FAM220A GYG1 LEP FZD1 DNAJC16 CCDC18 KCNQ1DN ENTHD1 LOC91450 AK2 NMI RARRES2 AP5S1
